GO term: mitochondrial tRNA modification
Species: Mus musculus
Database: Gene Ontology annotations
Description: The covalent alteration of one or more nucleotides within a mitochondrial tRNA molecule to produce a mitochondrial tRNA molecule with a sequence that differs from that coded genetically.
Identifier: GO:0070900
Parent terms: is a tRNA modification; is a mitochondrial tRNA processing; is a mitochondrial RNA modification
Child terms with annotated genes: mitochondrial tRNA wobble uridine modification (3); mitochondrial tRNA methylation (3); mitochondrial tRNA pseudouridine synthesis (2); mitochondrial tRNA thio-modification (1)
Aspect: biological process
Evidence codes: IBA biological aspect of ancestor; IEA electronic annotation; IMP mutant phenotype; ISO sequence orthology; ISS sequence or structural similarity

Genes annotated directly (4):
- Cdk5rap1 (CDK5 regulatory subunit associated protein 1): acts upstream of or within, IMP PMID:25738458 | involved in, IBA
- Trit1 (tRNA isopentenyltransferase 1): acts upstream of or within, ISO | involved in, ISS; IEA; ISO
- Mettl8 (methyltransferase 8, methylcytidine): involved in, ISO
- Gtpbp3 (GTP binding protein 3): involved in, IEA

Further genes annotated to more specific terms (7):
- Trub2 (TruB pseudouridine (psi) synthase family member 2)
- Trmu (tRNA 5-methylaminomethyl-2-thiouridylate methyltransferase)
- Rpusd4 (RNA pseudouridylate synthase domain containing 4)
- Trmt10c (tRNA methyltransferase 10C, mitochondrial RNase P subunit)
- Trmt5 (TRM5 tRNA methyltransferase 5)
- Hsd17b10 (hydroxysteroid (17-beta) dehydrogenase 10)
- Mto1 (mitochondrial tRNA translation optimization 1)
